BL6503 (PTK2)
Homo sapiens, Harmonizome dataset NURSA Protein Complexes

Set type: protein complex
Association: protein-protein complex associations by identification of protein in complex recovered using IP-MS
Measurement: protein complex by immuno-precipitation followed by mass spectrometry

Genes (93):
- PRPF8 (pre-mRNA processing factor 8)
- SF3A1 (splicing factor 3a subunit 1)
- ACTG2 (actin gamma 2, smooth muscle)
- SF3B1 (splicing factor 3b subunit 1)
- UPRT (uracil phosphoribosyltransferase homolog)
- SART1 (spliceosome associated factor 1, recruiter of U4/U6.U5 tri-snRNP)
- UCK1 (uridine-cytidine kinase 1)
- MIGA1 (mitoguardin 1)
- PAXBP1 (PAX3 and PAX7 binding protein 1)
- VIM (vimentin)
- DDX41 (DEAD-box helicase 41)
- PUF60 (poly(U) binding splicing factor 60)
- SUB1 (SUB1 regulator of transcription)
- SF3B2 (splicing factor 3b subunit 2)
- TXNL4A (thioredoxin like 4A)
- SF3B6 (splicing factor 3b subunit 6)
- HSPA1B (heat shock protein family A (Hsp70) member 1B)
- DNAH5 (dynein axonemal heavy chain 5)
- H1-2 (H1.2 linker histone, cluster member)
- HSPA8 (heat shock protein family A (Hsp70) member 8)
- PRPF3 (pre-mRNA processing factor 3)
- EEF1A1 (eukaryotic translation elongation factor 1 alpha 1)
- FUS (FUS DNA/RNA binding protein)
- SF3B4 (splicing factor 3b subunit 4)
- PRPF31 (pre-mRNA processing factor 31)
- HSP90AA1 (heat shock protein 90 alpha family class A member 1)
- TUBB7P (tubulin beta 7 pseudogene)
- PDE4DIP (phosphodiesterase 4D interacting protein)
- PRPF4 (pre-mRNA splicing tri-snRNP complex factor PRPF4)
- FIP1L1 (factor interacting with PAPOLA and CPSF1)
- TUBA4A (tubulin alpha 4a)
- SZRD1 (SUZ RNA binding domain containing 1)
- RPL22 (ribosomal protein L22)
- PRPF40A (pre-mRNA processing factor 40A)
- MYOZ1 (myozenin 1)
- TUBB (tubulin beta class I)
- GTF2F2 (general transcription factor IIF subunit 2)
- SF3A3 (splicing factor 3a subunit 3)
- ELOA (elongin A)
- GSTM3 (glutathione S-transferase mu 3)
- SNRPD2 (small nuclear ribonucleoprotein D2 polypeptide)
- LUC7L2 (LUC7 like 2, pre-mRNA splicing factor)
- WDR83 (WD repeat domain 83)
- CPSF2 (cleavage and polyadenylation specific factor 2)
- TUBB2A (tubulin beta 2A class IIa)
- TUBA1C (tubulin alpha 1c)
- TOP1 (DNA topoisomerase I)
- PCBP1 (poly(rC) binding protein 1)
- SNRPD1 (small nuclear ribonucleoprotein D1 polypeptide)
- TSHZ1 (teashirt zinc finger homeobox 1)
- SNRPA (small nuclear ribonucleoprotein polypeptide A)
- SUPT16H (SPT16 homolog, facilitates chromatin remodeling subunit)
- CDC5L (cell division cycle 5 like)
- SNRNP40 (small nuclear ribonucleoprotein U5 subunit 40)
- CWC27 (CWC27 spliceosome associated cyclophilin)
- PRPF6 (pre-mRNA processing factor 6)
- EEF1G (eukaryotic translation elongation factor 1 gamma)
- SNRPA1 (small nuclear ribonucleoprotein polypeptide A')
- HNRNPA1 (heterogeneous nuclear ribonucleoprotein A1)
- UCKL1 (uridine-cytidine kinase 1 like 1)
- HSP90AB1 (heat shock protein 90 alpha family class B member 1)
- HNRNPU (heterogeneous nuclear ribonucleoprotein U)
- H4C1 (H4 clustered histone 1)
- LDHA (lactate dehydrogenase A)
- HSPA2 (heat shock protein family A (Hsp70) member 2)
- SF1 (splicing factor 1)
- EFTUD2 (elongation factor Tu GTP binding domain containing 2)
- HSPA5 (heat shock protein family A (Hsp70) member 5)
- TUBB4B (tubulin beta 4B class IVb)
- PTK2 (protein tyrosine kinase 2)
- TAF4 (TATA-box binding protein associated factor 4)
- TUBA3E (tubulin alpha 3e)
- H2AC7 (H2A clustered histone 7)
- SF3B3 (splicing factor 3b subunit 3)
- UBQLN4 (ubiquilin 4)
- SAP30BP (SAP30 binding protein)
- KARS1 (lysyl-tRNA synthetase 1)
- SNRNP200 (small nuclear ribonucleoprotein U5 subunit 200)
- HSPB1 (heat shock protein family B (small) member 1)
- NAT10 (N-acetyltransferase 10)
- CD2BP2 (CD2 cytoplasmic tail binding protein 2)
- TUBB6 (tubulin beta 6 class V)
- GIT2 (GIT ArfGAP 2)
- RIC1 (RIC1 partner of RAB6A GEF complex)
- MFAP1 (microfibril associated protein 1)
- SNRPB2 (small nuclear ribonucleoprotein polypeptide B2)
- HSPA1L (heat shock protein family A (Hsp70) member 1 like)
- BTNL8 (butyrophilin like 8)
- U2SURP (U2 snRNP associated SURP domain containing)
- HSPA6 (heat shock protein family A (Hsp70) member 6)
- RPL10A (ribosomal protein L10a)
- HNRNPH1 (heterogeneous nuclear ribonucleoprotein H1)
- TRIM29 (tripartite motif containing 29)
